Compounds and their targets, DrugCentral
Organism: Gallus gallus

agomelatine: Melatonin receptor (P49285|P49288|P51050; pKi 9.28; gpcr)
brodimoprim: Dihydrofolate reductase (DHFR; pKi 4.54; enzyme)
calcitriol: Vitamin D3 receptor (VDR; pKi 10.6; transcription factor)
chloroquine: Riboflavin-binding protein (P02752; pKd 5.68; unclassified)
cycloguanil: Dihydrofolate reductase (DHFR; pKi 6.95; enzyme)
dasatinib: Proto-oncogene tyrosine-protein kinase Src (SRC; pKd 7.96; kinase)
erlotinib: Proto-oncogene tyrosine-protein kinase Src (SRC; pIC50 6; kinase)
imatinib: Proto-oncogene tyrosine-protein kinase Src (SRC; pIC50 5.56; kinase)
isotretinoin: Cellular retinoic acid-binding protein 1 (CRABP1; pIC50 6.05; cytosolic other)
melatonin: Melatonin receptor (P49285|P49288|P51050; pKi 9.75; gpcr)
melatonin: Melatonin receptor type 1B (P51050; pKi 9.15; gpcr)
mepacrine: Riboflavin-binding protein (P02752; pKd 6.58; unclassified)
methotrexate: Dihydrofolate reductase (DHFR; pIC50 7.72; enzyme)
nicotine: Neuronal acetylcholine receptor subunit alpha-4 (CHRNA4; pKi 8.72; ion channel)
physostigmine: Acetylcholinesterase (ACHE; pIC50 7.7; enzyme)
ponatinib: Proto-oncogene tyrosine-protein kinase Src (SRC; pIC50 9.05; kinase)
riboflavin: Riboflavin-binding protein (P02752; pKd 8.3; unclassified)
sunitinib: Myosin light chain kinase, smooth muscle (Mylk; pKd 7.64; kinase)
sunitinib: Proto-oncogene tyrosine-protein kinase Src (SRC; pIC50 6.26; kinase)
tretinoin: Cellular retinoic acid-binding protein 1 (CRABP1; pIC50 6.43; cytosolic other)
